Gene list: hsa-miR-4288
Species: Homo sapiens
Database: Harmonizome dataset TargetScan Predicted Nonconserved microRNA Targets
Link: http://www.targetscan.org/cgi-bin/targetscan/vert_70/targetscan.cgi?mirg=hsa-miR-4288
Set type: microRNA
Association: target gene-microRNA associations predicted using nonconserved miRNA seed sequences
Measurement: association by computational motif search

Genes (398):
CNTNAP3B, SAXO1, DENND4A, UIMC1, MPV17L, DCTN4, ZNF598, GGCT, VCAN, REST, SLC30A5, SLC6A15, PMP22, UBE2Q2, DELEC1, RAPGEF6, TANK, PTPN13, KLF3, GFRA2, H2AC4, SERTAD2, PLCXD2, ABHD12, ELP1,
ZNF552, ERVMER34-1, AQP4, SLC26A4, LRRIQ3, SNPH, PKD1, NFATC1, USP25, PRRG1, TOMM6, BNIP5, SPRYD7, ZNF382, FOXF2, ELMOD3, HSP90AA1, S1PR3, GNPTG, RASA1, BTBD7, PABPC1L2A, ANKLE2, RNF149, EIF3J,
MED8, NIPAL3, ZNF45, LDLRAP1, LOC389831, PSMD5, HHLA2, GPRIN3, FAAH2, LUZP4, TIGD6, HILPDA, DNAJB3P, GPR15LG, PRKAB2, CCL4, FAM131B, FBXW11, TFEC, ZNF576, CLDN18, CCDC121, NLGN4Y, ELF3, TRMT13,
DHX40, PARP8, BCL11A, SCAMP4, PPP1R17, TMEM169, GRPEL1, ID1, SUCO, UTP6, ZC2HC1C, LHPP, ZNF195, COIL, MX1, NPHS2, CD164, LIN9, AJUBA, TXNL4B, AMER3, BORCS8, OAS2, SHISA7, LYRM4,
GNAO1, SEMA4D, ADAMTS8, RASL12, HECW1, TGM4, COLEC12, CMPK2, SULT1C2, FGF17, HTRA3, AP1G1, KMT2C, LRRTM4, USP28, PGBD1, LYRM7, WDR38, DNMBP, ATP8B4, ZNF286B, ZNF286A, ZNF569, CDS1, KL,
AOC1, CACNA1A, TRAIP, KCNV2, SMR3B, MBOAT1, RCOR2, PRSS38, MATCAP2, SCN11A, TMEM267, GPS1, DZIP3, FAM81A, CCL22, FBXO46, MAML3, LANCL1, METTL9, UBXN4, LYLDT1, PFAS, RNF125, TVP23C-CDRT4, MYOM2,
SLC39A1, GPLD1, ZNF100, ZNF518A, PER3, ZNF805, CRH, TRIQK, MBLAC2, HDAC2, TAS2R13, ZNF208, CAND1, CDRT4, MIS18BP1, KRT33B, MTFP1, LGSN, CYTH4, MCAM, UBR5, LRATD2, XKR4, ABCA12, NFATC2IP,
AGO1, CABLES1, THAP8, ANKFY1, TTC13, SORBS1, SLC6A8, LRTM2, CLSPN, CEMIP, IGFL3, ABCG1, ZNF800, ARSG, FNIP1, ARL3, PSIP1, MAPK14, POU2AF1, ADAMTS17, MTMR10, MEF2A, ASPHD2, NTM, JMJD6,
SKAP2, CYTIP, LACC1, WDFY2, CD160, GPX8, ZXDB, CCDC62, GORAB, SALL4, SLITRK5, C8A, AKTIP, SIGLEC15, TRPM5, FARP2, ULBP1, BCL2L11, FAN1, CDCA7, CTDSP2, IFT57, CASP14, ALKAL2, TPRX1,
SFRP4, ACE2, GLYATL1, FGF5, MASP1, IBTK, FNBP1L, ZDHHC13, SLC5A7, REXO2, PAK1IP1, AP2B1, MTPN, TYW3, TRABD, CCL18, LMX1B, PKD1L1, TUT7, RHBDL3, GSTM3, KLK3, SMPD1, PRKCQ, ARHGAP11A,
GPR26, PLGLB2, SH3RF1, TMEM179B, PLGLB1, GABRB3, ROR1, NFX1, RBM15B, MAPK10, KLHL26, LYPLA1, POF1B, PDCD6, LTAP1, RRH, DNAL1, NMB, ZNF488, FAM219B, DCX, SEPTIN8, APOL2, PPM1A, SMYD3,
GPCPD1, MGAT5B, C5orf52, CAV2, LIN54, TRIM54, LAPTM4B, MICOS10, ZNF324, PLAC8, DCAF17, CEACAM8, RPS24, ANO6, PCSK9, MUCL3, PPP1R3G, HOXD13, ANKRD30A, GASK1B, YTHDF1, CDIN1, CYB5R2, ZNF185, PDZD2,
TRDN, RSPO1, F8, ORAI2, MYCT1, POP5, LINC02897, PSG5, PSG3, SLC24A1, BAZ2B, TMTC2, ITGA9, TLR6, EGLN3, SIN3A, KPNA3, CHST3, GCFC2, DNPEP, SLC41A1, S100B, TMEM252, BDP1, KMO,
PDK2, LANCL2, POLE, LETMD1, ARSA, TMEM63C, ST13, ENPP4, NAALAD2, CSNK2A1, MRPL19, PLA2G4D, ZNF175, C12orf76, MXRA5, NSG1, GABRA2, CERS1, TPRG1L, GPR155, RILPL1, RFTN2, TBXA2R, HYAL1, ATP2A2,
LY75-CD302, ERLIN2, DCANP1, CERCAM, NUP50, PRMT3, DEFB106A, CDC14B, CSKMT, ZNF514, MYH11, SNX10, LRRFIP1, DEFB106B, CD302, GLI3, HNRNPH3, MRPL42, PLN, KDM8, SLC7A5, ALPL, PDZD9, ZNF823, PNPLA4,
KCTD20, KMT2A, TAF6, CLPB, IGF1, PLPP6, CREB3L3, LRP1B, GALNT4, IFITM10, ZYG11A, ATP6V1D, POLD3, ZBED1, PLAAT3, ZNF470, CIDEB, SUMF2, HSD17B12, POC1B-GALNT4, TFAP2B, FLT1, DNAH5
